# pyelonephritis

Organism: Xenopus tropicalis
Source: Alliance of Genome Resources disease annotations
Evidence codes: IEA electronic annotation

Inflammation of the KIDNEY involving the renal parenchyma (the NEPHRONS); KIDNEY PELVIS; and KIDNEY CALICES. It is characterized by ABDOMINAL PAIN; FEVER; NAUSEA; VOMITING; and occasionally DIARRHEA.

Associated genes (26):
- cyb5a (cytochrome b5 type A (microsomal)): marker via orthology, IEA based on Cyb5a (Rno)
- MGC108147 (MGC108147 protein): marker via orthology, IEA based on Crp (Rno)
- calcb (calcitonin-related polypeptide beta): marker via orthology, IEA based on CALCA (Hsa)
- crp.1 (C-reactive protein, pentraxin-related, gene 1): marker via orthology, IEA based on Crp (Rno)
- ambp (alpha-1-microglobulin/bikunin precursor): marker via orthology, IEA based on AMBP (Hsa)
- XB5889249 (provisional ortholog of toll like receptor 1): implicated via orthology, IEA based on TLR1 (Hsa)
- ace (angiotensin I converting enzyme): marker via orthology, IEA based on ACE (Hsa)
- LOC100490829 (C-reactive protein): marker via orthology, IEA based on Crp (Rno)
- b2m (beta-2-microglobulin): marker via orthology, IEA based on B2m (Rno)
- LOC100487769 (C-reactive protein): marker via orthology, IEA based on Crp (Rno)
- LOC100494645 (C-reactive protein): marker via orthology, IEA based on Crp (Rno)
- LOC100489750 (C-reactive protein): marker via orthology, IEA based on Crp (Rno)
- bmp7 (bone morphogenetic protein 7, gene 1): marker via orthology, IEA based on Bmp7 (Rno)
- apcs.3 (amyloid P component, serum gene 1): marker via orthology, IEA based on Crp (Rno)
- LOC108644479 (C-reactive protein): marker via orthology, IEA based on Crp (Rno)
- LOC100489659 (C-reactive protein): marker via orthology, IEA based on Crp (Rno)
- LOC101730495 (C-reactive protein): marker via orthology, IEA based on Crp (Rno)
- cxcr2 (C-X-C motif chemokine receptor 2): implicated via orthology, IEA based on CXCR1 (Hsa)
- crp.2 (C-reactive protein, pentraxin-related, gene 2): marker via orthology, IEA based on Crp (Rno)
- apcs.2 (amyloid P component, serum, gene 2): marker via orthology, IEA based on Crp (Rno)
- LOC100489587 (C-reactive protein): marker via orthology, IEA based on Crp (Rno)
- XB5810166 (uncharacterized XB5810166): marker via orthology, IEA based on Crp (Rno)
- XB5886928 (uncharacterized XB5886928): marker via orthology, IEA based on Crp (Rno)
- tlr6 (toll like receptor 6): implicated via orthology, IEA based on TLR1 (Hsa)
- cfb (complement factor B): marker via orthology, IEA based on CFB (Hsa)
- retn.3 (resistin, gene 3): marker via orthology, IEA based on RETN (Hsa)

Further genes annotated to more specific terms (5):
rbp4, cxcl8a, cxcl2, cxcl8b.2, cxcl8a.2

Identifier: DOID:11400
Synonyms: Necrotizing Pyelonephritis; Pyelonephritis, Acute Necrotizing
Parent terms: is a interstitial nephritis; is a pyelitis
Child terms with annotated genes: acute pyelonephritis (6)
